Organism: Homo sapiens
Source: Harmonizome dataset HuGE Navigator Gene-Phenotype Associations
Set type: phenotype
Association: gene-phenotype associations by automated GWAS curation
Measurement: genetic association by text-mining

Genes (98):
ABCB6, ADAM18, AHI1, ALMS1, ANKH, AR, ARID1A, ARID1B, ASTN2, BRAF, CAPN10, CCR5, CD96, CDH23, CEP290, CEP89, CFTR, CHD7, DISC1, DLG2, DLX3, DNMT3A, EPPK1, ESCO2, FGF10,
FGF18, FGFR1, FLG, FLRT3, FOXE1, GJB3, GJB4, GLI3, GPR35, HAND1, HEPACAM, HOXA10, HOXA13, IL10, IL6, INSL3, IRF6, KMT2D, KRAS, LORICRIN, MACROD2, MAP2K1, MAP2K2, MESP1, MFAP4,
MKS1, MNX1, MPP7, MSX1, MTHFR, MYO7A, NPHP1, NRP1, NRXN1, NSD1, NTRK3, PARP10, PCDH15, PHOX2B, PIK3C3, PLEC, POLG, PTEN, PTPN11, RAF1, RFC1, SCN9A, SF1, SLC25A4, SMARCA2,
SMARCA4, SMARCB1, SMARCE1, SOS1, SPATA17, SRD5A2, STX18, TBX1, TBX5, TFAP2A, TGFB3, TGFBR1, TGFBR2, TNF, TNFRSF13B, TP63, TRIO, TWNK, TWSG1, USH1C, USH1G, WNT4, ZFHX4

Gene list: Abnormalities, Multiple
